ILVBL (Homo sapiens): relations recorded in curated interaction databases

ILVBL interacts with ACAT1 (BioGRID) [PMID 26344197]; ADCK2 (IntAct/BioGRID) [PMID 32707033]; ADIPOR2 (BioGRID) [PMID 35993436]; ADRB2 (BioGRID) [PMID 23798571]; AMHR2 (BioGRID) [PMID 33961781]; ARF6 (BioGRID) [PMID 34079125]; ATP1A3 (BioGRID) [PMID 33961781]; ATP1B1 (BioGRID) [PMID 26344197]; ATP5MG (BioGRID) [PMID 26344197]; ATXN1 (IntAct/BioGRID) [PMID 23275563]; AURKB (BioGRID) [PMID 31586073]; AXL (IntAct/BioGRID) [PMID 35384245]; BRD1 (BioGRID) [PMID 31753913]; BSG (BioGRID) [PMID 34709727]; C5AR2 (IntAct/BioGRID) [PMID 28514442]; CCNF (BioGRID) [PMID 36114006]; CDC42 (BioGRID) [PMID 31871319]; CEP76 (IntAct/BioGRID) [PMID 25416956]; CFTR (IntAct) [PMID 26618866, 36012204]; CIAO1 (BioGRID) [PMID 33961781]; CIAO2B (BioGRID) [PMID 33961781]; CLEC16A (BioGRID) [PMID 36538041]; CLN3 (BioGRID) [PMID 20562859]; CLPP (BioGRID) [PMID 32628020]; CNR2 (IntAct/BioGRID) [PMID 31616248].
ILVBL interacts with COG3 (BioGRID) [PMID 33961781]; COG4 (BioGRID) [PMID 33961781]; COG5 (BioGRID) [PMID 33961781]; COG6 (BioGRID) [PMID 33961781]; COG7 (IntAct/BioGRID) [PMID 28514442, 33961781]; COL14A1 (IntAct/BioGRID) [PMID 30021884]; COPA (BioGRID) [PMID 35271311]; COPB2 (BioGRID) [PMID 35271311]; COPE (BioGRID) [PMID 35271311]; COPG2 (BioGRID) [PMID 35271311]; COQ8A (IntAct/BioGRID) [PMID 32707033]; CUL3 (IntAct/BioGRID) [PMID 21145461, 35563538]; CYC1 (BioGRID) [PMID 26344197]; CYFIP2 (BioGRID) [PMID 33961781]; DERL1 (BioGRID) [PMID 34079125]; DPEP1 (IntAct/BioGRID) [PMID 28514442, 33961781]; ECT2 (BioGRID) [PMID 22990118]; EGFR (IntAct/BioGRID) [PMID 24189400, 24797263]; EIF2B5 (IntAct/BioGRID) [PMID 28514442, 33961781]; ERBB2 (IntAct/BioGRID) [PMID 35384245]; ESR1 (IntAct/BioGRID) [PMID 31527615]; EVI5L (BioGRID) [PMID 33961781]; FAF2 (BioGRID) [PMID 26389662]; FANCD2 (BioGRID) [PMID 33961781]; FBLIM1 (BioGRID) [PMID 33961781].
ILVBL interacts with FBXO32 (BioGRID) [PMID 33462405]; FHIP1A (IntAct) [PMID 34882091]; FLOT1 (BioGRID) [PMID 22939629]; FLT1 (IntAct/BioGRID) [PMID 35384245]; FLT4 (IntAct/BioGRID) [PMID 35384245]; GBA2 (IntAct/BioGRID) [PMID 26496610, 28514442, 33961781]; GEMIN4 (BioGRID) [PMID 33961781]; GHITM (BioGRID) [PMID 33961781]; GRK6 (IntAct/BioGRID) [PMID 32707033]; H4C1 (BioGRID) [PMID 30804502]; H4C11 (BioGRID) [PMID 30804502]; H4C12 (BioGRID) [PMID 30804502]; H4C13 (BioGRID) [PMID 30804502]; H4C14 (BioGRID) [PMID 30804502]; H4C15 (BioGRID) [PMID 30804502]; H4C16 (BioGRID) [PMID 30804502]; H4C2 (BioGRID) [PMID 30804502]; H4C3 (BioGRID) [PMID 30804502]; H4C4 (BioGRID) [PMID 30804502]; H4C5 (BioGRID) [PMID 30804502]; H4C6 (BioGRID) [PMID 30804502]; H4C8 (BioGRID) [PMID 30804502]; H4C9 (BioGRID) [PMID 30804502]; HEATR1 (BioGRID) [PMID 33961781]; HNRNPC (BioGRID) [PMID 22939629].
ILVBL interacts with HOOK2 (BioGRID) [PMID 33961781]; HSCB (IntAct/BioGRID) [PMID 28380382]; HSD17B14 (BioGRID) [PMID 26344197]; HSPA8 (BioGRID) [PMID 32687490]; ILK (IntAct/BioGRID) [PMID 23455922, 32707033]; INTS1 (IntAct/BioGRID) [PMID 28514442, 33961781]; INTS12 (IntAct/BioGRID) [PMID 28514442, 33961781]; INTS2 (BioGRID) [PMID 33961781]; IRAK1 (IntAct/BioGRID) [PMID 32707033]; KIF11 (IntAct/BioGRID) [PMID 26496610]; KIF20A (BioGRID) [PMID 31586073]; LIMK1 (IntAct/BioGRID) [PMID 32707033]; LMBR1L (BioGRID) [PMID 31073040]; MAP2K7 (IntAct/BioGRID) [PMID 32707033]; MAPK4 (IntAct/BioGRID) [PMID 32707033]; MAPK6 (BioGRID) [PMID 26972000]; MDN1 (BioGRID) [PMID 33961781]; MLST8 (BioGRID) [PMID 33961781]; MMS19 (BioGRID) [PMID 22678362, 33961781]; MOB3C (BioGRID) [PMID 37536630]; MS4A4A (IntAct/BioGRID) [PMID 30833792]; MSMO1 (BioGRID) [PMID 33961781]; MTCH1 (BioGRID) [PMID 26344197]; MTOR (BioGRID) [PMID 33961781]; MYC (IntAct/BioGRID) [PMID 17314511].
ILVBL interacts with NCAPG2 (BioGRID) [PMID 33961781]; NCDN (BioGRID) [PMID 28561026]; NDUFS3 (BioGRID) [PMID 26344197]; NFKB1 (IntAct/BioGRID) [PMID 35140242]; NR2C2 (BioGRID) [PMID 30463901]; NRP1 (BioGRID) [PMID 34709727]; NTRK1 (IntAct/BioGRID) [PMID 25921289, 35384245]; NTRK3 (IntAct/BioGRID) [PMID 35384245]; NUP205 (BioGRID) [PMID 33961781]; OASL (IntAct/BioGRID) [PMID 30833792]; ODR4 (BioGRID) [PMID 33961781]; OPTN (BioGRID) [PMID 33545068]; OSBPL3 (IntAct/BioGRID) [PMID 28514442, 33961781]; OSBPL6 (IntAct/BioGRID) [PMID 28514442, 33961781]; OSTM1 (BioGRID) [PMID 33961781]; PI4KA (BioGRID) [PMID 33961781]; PICALM (BioGRID) [PMID 26344197]; PICK1 (IntAct/BioGRID) [PMID 28514442, 33961781]; PIGG (BioGRID) [PMID 33961781]; PIGH (BioGRID) [PMID 33961781]; PLEKHA4 (BioGRID) [PMID 31091453]; POMK (IntAct/BioGRID) [PMID 32707033]; PPEF1 (IntAct/BioGRID) [PMID 28330616]; PPP6R1 (IntAct/BioGRID) [PMID 24255178]; PPP6R2 (IntAct/BioGRID) [PMID 24255178].
ILVBL interacts with PRKN (BioGRID) [PMID 35256949, 35509820]; PTK2 (BioGRID) [PMID 34079125]; PTPN1 (BioGRID) [PMID 27432908]; RAB14 (BioGRID) [PMID 22939629]; RAB1A (BioGRID) [PMID 26344197]; RABGGTA (IntAct/BioGRID) [PMID 28514442, 33961781]; RB1CC1 (BioGRID) [PMID 34226595]; RHOBTB3 (BioGRID) [PMID 33961781]; RIGI (BioGRID) [PMID 32513696]; RNF113A (BioGRID) [PMID 35819319]; RNF4 (BioGRID) [PMID 29180619]; RPGRIP1L (IntAct/BioGRID) [PMID 26638075]; SAAL1 (BioGRID) [PMID 33961781]; SDHB (BioGRID) [PMID 26344197]; SKA1 (IntAct/BioGRID) [PMID 26496610]; SLC15A3 (IntAct/BioGRID) [PMID 30833792]; SLC16A11 (IntAct) [PMID 28666119]; SLC25A3 (BioGRID) [PMID 26344197]; SLC33A1 (BioGRID) [PMID 33961781]; SLC6A8 (BioGRID) [PMID 33961781]; SLC7A6 (BioGRID) [PMID 33961781]; SNCA (BioGRID) [PMID 36634849]; SRSF1 (BioGRID) [PMID 22939629]; STK32C (IntAct/BioGRID) [PMID 32707033]; SV2A (BioGRID) [PMID 33961781].
ILVBL interacts with TBC1D32 (BioGRID) [PMID 32060556]; TBC1D8B (BioGRID) [PMID 33961781]; TBC1D9B (BioGRID) [PMID 33961781]; TCTN3 (IntAct/BioGRID) [PMID 26638075]; TESK2 (IntAct/BioGRID) [PMID 32707033]; TGOLN2 (IntAct/BioGRID) [PMID 29568061]; THADA (IntAct/BioGRID) [PMID 28514442, 33961781]; TIPARP (BioGRID) [PMID 35439318]; TNPO3 (BioGRID) [PMID 33961781]; TOM1 (IntAct/BioGRID) [PMID 21988832]; TPTE (IntAct/BioGRID) [PMID 28330616]; TRAF6 (HPRD) [PMID 16221674]; TRIM66 (BioGRID) [PMID 31753913]; TRIM67 (BioGRID) [PMID 36215168]; TTC27 (BioGRID) [PMID 33961781]; UBL4A (BioGRID) [PMID 23246001]; UBQLN2 (BioGRID) [PMID 30442662]; UFSP2 (BioGRID) [PMID 33961781]; UNC93B1 (IntAct/BioGRID) [PMID 30833792]; UQCRFS1 (BioGRID) [PMID 26344197]; UQCRQ (BioGRID) [PMID 26344197]; URB2 (BioGRID) [PMID 33961781]; VDAC2 (BioGRID) [PMID 26344197]; VDAC3 (BioGRID) [PMID 26344197]; VIRMA (BioGRID) [PMID 29507755].
ILVBL interacts with VPS35 (IntAct) [PMID 24980502]; WDR45B (BioGRID) [PMID 33961781]; XPO4 (IntAct/BioGRID) [PMID 28514442, 33961781]; XPO5 (BioGRID) [PMID 33961781]; XPO6 (IntAct/BioGRID) [PMID 28514442, 33961781]; XPOT (BioGRID) [PMID 33961781]; XRCC6 (IntAct/BioGRID/HPRD) [PMID 16169070]; ZMYM4 (IntAct/BioGRID) [PMID 27705803, 33961781]; ZRANB1 (BioGRID) [PMID 35944360]; ZW10 (BioGRID) [PMID 33961781].